# TG(20:2n6/14:0/20:2n6)

Organism: Homo sapiens
Source: Harmonizome dataset HMDB Metabolites of Enzymes
Set type: metabolite
Association: protein-metabolite associations by manual literature curation
Measurement: association by literature curation

Genes (34):
- CPT1A (carnitine palmitoyltransferase 1A)
- APOE (apolipoprotein E)
- APOA1 (apolipoprotein A1)
- MOGAT1 (monoacylglycerol O-acyltransferase 1)
- MOGAT2 (monoacylglycerol O-acyltransferase 2)
- SLC27A1 (solute carrier family 27 member 1)
- PNLIPRP1 (pancreatic lipase related protein 1)
- LIPA (lipase A, lysosomal acid type)
- PLB1 (phospholipase B1)
- CETP (cholesteryl ester transfer protein)
- CES1 (carboxylesterase 1)
- LPL (lipoprotein lipase)
- APOA4 (apolipoprotein A4)
- DGAT1 (diacylglycerol O-acyltransferase 1)
- CEL (carboxyl ester lipase)
- PNLIPRP2 (pancreatic lipase related protein 2 (gene/pseudogene))
- PNPLA4 (patatin like domain 4, phospholipase and triacylglycerol lipase)
- MOGAT3 (monoacylglycerol O-acyltransferase 3)
- LIPE (lipase E, hormone sensitive type)
- LIPG (lipase G, endothelial type)
- PNLIP (pancreatic lipase)
- CPT1B (carnitine palmitoyltransferase 1B)
- APOC3 (apolipoprotein C3)
- MGLL (monoglyceride lipase)
- APOA5 (apolipoprotein A5)
- CD36 (CD36 molecule (CD36 blood group))
- CPT2 (carnitine palmitoyltransferase 2)
- MTTP (microsomal triglyceride transfer protein)
- DGAT2 (diacylglycerol O-acyltransferase 2)
- P4HB (prolyl 4-hydroxylase subunit beta)
- LIPF (lipase F, gastric type)
- LIPC (lipase C, hepatic type)
- APOB (apolipoprotein B)
- PNPLA3 (patatin like domain 3, 1-acylglycerol-3-phosphate O-acyltransferase)

Link: http://www.hmdb.ca/metabolites/HMDB53264
